Gene set: PMC7083968-41598 2020 61923 MOESM1 ESM.xlsx-S7 AKT-Related Genes-Gene AKT1
Species: Homo sapiens
Database: Enrichr library Rummagene kinases
Study: PMC7083968
Set type: gene sets mined from supplementary tables of open-access papers
Resource: https://rummagene.com/

Genes (11):
- NNMT (nicotinamide N-methyltransferase)
- TIMP1 (TIMP metallopeptidase inhibitor 1)
- CAV1 (caveolin 1)
- MAL2 (mal, T cell differentiation protein 2)
- MNDA (myeloid cell nuclear differentiation antigen)
- EMP3 (epithelial membrane protein 3 (MAM blood group))
- EPCAM (epithelial cell adhesion molecule)
- GNG11 (G protein subunit gamma 11)
- PYHIN1 (pyrin and HIN domain family member 1)
- RAB25 (RAB25, member RAS oncogene family)
- LGALS1 (galectin 1)
